Set: Adipose - Subcutaneous Female 20-29
Species: Homo sapiens
Database: Enrichr library GTEx Tissues V8 2023
Set type: genes expressed above or below average in a tissue or tissue sample
Resource: https://gtexportal.org/home/

Up-regulated or higher (100):
- ABCD2 (ATP binding cassette subfamily D member 2)
- ABHD15 (abhydrolase domain containing 15)
- ACACB (acetyl-CoA carboxylase beta)
- ACO1 (aconitase 1)
- ACVR1C (activin A receptor type 1C)
- ADH1B (alcohol dehydrogenase 1B (class I), beta polypeptide)
- ADIPOQ (adiponectin, C1Q and collagen domain containing)
- ADRA2A (adrenoceptor alpha 2A)
- AGPAT2 (1-acylglycerol-3-phosphate O-acyltransferase 2)
- AIFM2 (AIF family member 2, ferroptosis suppressor)
- AKR1C2 (aldo-keto reductase family 1 member C2)
- ANGPTL4 (angiopoietin like 4)
- APOL6 (apolipoprotein L6)
- AQP7 (aquaporin 7)
- BCAP31 (B cell receptor associated protein 31)
- BNIP3L (BCL2 interacting protein 3 like)
- C19orf12 (chromosome 19 open reading frame 12)
- CAT (catalase)
- CD248 (CD248 molecule)
- CD300LG (CD300 molecule like family member g)
- CD36 (CD36 molecule (CD36 blood group))
- CDKN1C (cyclin dependent kinase inhibitor 1C)
- CEBPA (CCAAT enhancer binding protein alpha)
- CIDEA (cell death inducing DFFA like effector a)
- CIDEC (cell death inducing DFFA like effector c)
- CPM (carboxypeptidase M)
- DOCK11 (dedicator of cytokinesis 11)
- ECHDC3 (enoyl-CoA hydratase domain containing 3)
- EGFL6 (EGF like domain multiple 6)
- EGFLAM (EGF like, fibronectin type III and laminin G domains)
- ELOVL5 (ELOVL fatty acid elongase 5)
- ESYT1 (extended synaptotagmin 1)
- FABP4 (fatty acid binding protein 4)
- FAH (fumarylacetoacetate hydrolase)
- FAM89A (family with sequence similarity 89 member A)
- FZD4 (frizzled class receptor 4)
- G0S2 (G0/G1 switch 2)
- GABRE (gamma-aminobutyric acid type A receptor subunit epsilon)
- GGCT (gamma-glutamylcyclotransferase)
- GHR (growth hormone receptor)
- GPAM (glycerol-3-phosphate acyltransferase, mitochondrial)
- GPBAR1 (G protein-coupled bile acid receptor 1)
- GPD1 (glycerol-3-phosphate dehydrogenase 1)
- GPR146 (G protein-coupled receptor 146)
- GYG2 (glycogenin 2)
- HEBP2 (heme binding protein 2)
- HNMT (histamine N-methyltransferase)
- ITGB1BP1 (integrin subunit beta 1 binding protein 1)
- ITIH5 (inter-alpha-trypsin inhibitor heavy chain 5)
- ITSN1 (intersectin 1)
- KLB (klotho beta)
- LEP (leptin)
- LGALS12 (galectin 12)
- LIPE (lipase E, hormone sensitive type)
- LPL (lipoprotein lipase)
- LVRN (laeverin)
- MAP1LC3C (microtubule associated protein 1 light chain 3 gamma)
- MEOX1 (mesenchyme homeobox 1)
- MEST (mesoderm specific transcript)
- MGLL (monoglyceride lipase)
- MOCS1 (molybdenum cofactor synthesis 1)
- MT1A (metallothionein 1A)
- MYEOV (myeloma overexpressed)
- NANOS1 (nanos C2HC-type zinc finger 1)
- NMB (neuromedin B)
- NMT2 (N-myristoyltransferase 2)
- NXNL1 (nucleoredoxin like 1)
- ORMDL3 (ORMDL sphingolipid biosynthesis regulator 3)
- PDE3B (phosphodiesterase 3B)
- PECR (peroxisomal trans-2-enoyl-CoA reductase)
- PEX11A (peroxisomal biogenesis factor 11 alpha)
- PEX19 (peroxisomal biogenesis factor 19)
- PHLDA3 (pleckstrin homology like domain family A member 3)
- PLIN1 (perilipin 1)
- PLIN4 (perilipin 4)
- PLXNA4 (plexin A4)
- PNPLA2 (patatin like domain 2, triacylglycerol lipase)
- PPARG (peroxisome proliferator activated receptor gamma)
- PRKAR2B (protein kinase cAMP-dependent type II regulatory subunit beta)
- PTGER3 (prostaglandin E receptor 3)
- RBP7 (retinol binding protein 7)
- RDH5 (retinol dehydrogenase 5)
- RETSAT (retinol saturase)
- SCD (stearoyl-CoA desaturase)
- SEMA3G (semaphorin 3G)
- SIK2 (salt inducible kinase 2)
- SLC19A3 (solute carrier family 19 member 3)
- SLC25A1 (solute carrier family 25 member 1)
- SLC29A4 (solute carrier family 29 member 4)
- SLC35C1 (solute carrier family 35 member C1)
- SLC7A10 (solute carrier family 7 member 10)
- SMIM3 (small integral membrane protein 3)
- STAT5A (signal transducer and activator of transcription 5A)
- SYNE3 (spectrin repeat containing nuclear envelope family member 3)
- TLCD2 (TLC domain containing 2)
- TMEM132C (transmembrane protein 132C)
- TSKU (tsukushi, small leucine rich proteoglycan)
- TSPAN15 (tetraspanin 15)
- UVRAG (UV radiation resistance associated)
- VKORC1L1 (vitamin K epoxide reductase complex subunit 1L1)
